# gamma-tubulin complex localization

Organism: Xenopus tropicalis
Source: Gene Ontology annotations
Aspect: biological process
Evidence codes: IEA electronic annotation

Any process in which a gamma-tubulin complex is transported to, or maintained in, a specific location.

Genes annotated directly (1):
- mzt1 (mitotic spindle organizing protein 1): acts upstream of or within, IEA

Identifier: GO:0033566
Synonyms: establishment and maintenance of gamma-tubulin complex localization; gamma-tubulin complex localisation
Parent terms: is a protein-containing complex localization
